Organism: Danio rerio
Source: Gene Ontology annotations
Aspect: molecular function
Evidence codes: IBA biological aspect of ancestor; IDA direct assay; IEA electronic annotation

Genes annotated directly (4):
- aplnr2: enables, IDA PMID:30631305
- aplnra: enables, IDA PMID:30631305; IBA; IEA
- aplnrb: enables, IDA PMID:17336906; IDA PMID:30631305; IBA; IEA
- gpr25: enables, IDA PMID:29727602

GO term: apelin receptor activity
Combining with the peptide apelin to initiate a change in cell activity.
Identifier: GO:0060182
Parent terms: is a G protein-coupled peptide receptor activity
